Organism: Schizosaccharomyces pombe
Source: Gene Ontology annotations
Aspect: molecular function
Evidence codes: IBA biological aspect of ancestor

Genes annotated directly (1):
- SPOM_SPBC30D10.05C (sepiapterin reductase): enables, IBA

GO term: oxidoreductase activity, acting on NAD(P)H, oxygen as acceptor
Catalysis of an oxidation-reduction (redox) reaction in which NADH or NADPH acts as a hydrogen or electron donor and reduces an oxygen molecule.
Identifier: GO:0050664
Parent terms: is a oxidoreductase activity, acting on NAD(P)H
